Organism: Mus musculus
Source: miEAA, GO Annotations indirect mature

microRNAs (80):
mmu-let-7c-5p mmu-miR-101a-3p mmu-miR-101b-3p mmu-miR-106a-5p mmu-miR-107-3p mmu-miR-1187 mmu-miR-129-5p mmu-miR-1306-5p mmu-miR-136-5p mmu-miR-138-5p mmu-miR-142a-5p mmu-miR-143-3p mmu-miR-144-3p mmu-miR-149-5p mmu-miR-15a-5p mmu-miR-16-5p mmu-miR-17-3p mmu-miR-181a-5p mmu-miR-181b-5p mmu-miR-1904 mmu-miR-195a-5p mmu-miR-1962 mmu-miR-1969 mmu-miR-199a-5p mmu-miR-204-5p
mmu-miR-20b-5p mmu-miR-210-3p mmu-miR-210-5p mmu-miR-216a-5p mmu-miR-216b-5p mmu-miR-221-3p mmu-miR-3064-5p mmu-miR-3085-3p mmu-miR-3098-3p mmu-miR-30e-5p mmu-miR-31-5p mmu-miR-3105-3p mmu-miR-3105-5p mmu-miR-326-3p mmu-miR-329-3p mmu-miR-330-5p mmu-miR-335-3p mmu-miR-335-5p mmu-miR-340-5p mmu-miR-344g-3p mmu-miR-3470a mmu-miR-34a-5p mmu-miR-34b-5p mmu-miR-362-3p mmu-miR-384-3p
mmu-miR-421-5p mmu-miR-425-5p mmu-miR-429-3p mmu-miR-449a-5p mmu-miR-466a-5p mmu-miR-466d-5p mmu-miR-466e-5p mmu-miR-466f mmu-miR-466f-3p mmu-miR-466f-5p mmu-miR-466h-5p mmu-miR-466i-3p mmu-miR-466i-5p mmu-miR-466j mmu-miR-466k mmu-miR-466l-5p mmu-miR-466m-3p mmu-miR-466m-5p mmu-miR-466n-5p mmu-miR-466o-3p mmu-miR-466p-5p mmu-miR-485-5p mmu-miR-497a-5p mmu-miR-503-5p mmu-miR-5101
mmu-miR-669m-5p mmu-miR-706 mmu-miR-760-3p mmu-miR-879-5p mmu-miR-9-5p

microRNA set: negative regulation of reactive oxygen species metabolic process (GO:2000378)
